# TFE3 (transcription factor binding to IGHM enhancer 3)

Organism: Homo sapiens
Source: ChEA3 tissue library, endocrine glands
Content: genes co-expressed with the factor in samples of this tissue

Co-expressed genes (300):
PIP5K1C, CDIPT, RAB11FIP3, SCAF1, FBRS, PRRC2A, MEF2D, ABHD8, NECTIN2, SDF4, ATP13A1, ARF3, UPF1, PEX5, FLII, RBM15B, ZBTB4, MINK1, TEAD3, NUCB1, TAOK2, B3GALT6, RHOQ, ZNF768, MAPK13,
TGFB1, SLC12A4, GAA, DNAJC5, SRPRA, DAXX, TATDN2, PXN, SLC35A4, CSNK1D, FLOT1, GNB1, DNAJB2, ACTR1B, NSMF, YPEL5, CENPB, RAI1, SNPH, TMEM184B, NFIC, NHSL3, HCG4, PNPLA6, FLOT2,
FOXJ2, TNIP1, ZBTB22, MOGS, ARL8A, ACTN4, RETREG2, PPP2R5B, PPP6R1, DVL3, TNFRSF1A, U2AF2, CPLANE2, SMARCD2, SPRYD3, EIF3C, DAP, CIC, ZER1, TLNRD1, FBXW5, TNK1, TMEM214, DCTN1, MAF1,
MAGEE1, HDAC7, CTNNA1, PIGT, ZNF865, SEPTIN9, TMEM221, CANT1, CSNK1G2, LRP10, TSPAN9, TMEM185B, PARP3, RAB5B, LAMB2, PARVA, INTS1, RAB7A, STAT6, ATXN2L, SLC39A7, PTMS, TMCO4, MBOAT7, RP5-1187M17.10,
BCAR1, BCL2L2, UBQLN2, SLC25A23, AGPAT1, TMEM63B, GPAT4, TEX261, CNNM3, CDK16, NR1H2, RAB11FIP5, SHB, TMEM259, NFE2L1, ESPN, ATXN7L3, PRKCSH, DDR1, LYNX1, TMEM129, DAG1, AGAP3, SACK1H, SCAMP2,
SLAIN2, CTSZ, SERINC2, GTPBP6, PDCD6IP, ITM2C, TEAD2, CDK9, EXOC7, TRIM26, PTPN23, NCKIPSD, CAPNS1, HIP1R, SH3GL1, TMED9, RXRA, PHF1, STAU1, HABP4, RIPK1, AKT1, GPR143, UBP1, SUPT5H,
EPOP, SLC39A1, GAK, REXO4, FBXW4, ZFAND3, RAB5C, RNF187, CCDC92, PRDM4, TAF15, HSFX1, CEP170B, CYB561, TLE5, SPRED2, ARHGEF18, ADGRL1, PTDSS2, PCDHGC3, FCHSD1, DMTN, PIK3R2, ZDHHC8, WDTC1,
PPARD, VPS26B, TRIM8, ARAP3, ABHD16B, PTPA, RIC8A, PERP, DAB2IP, GLIS2, RTN4, PACS1, PDE4A, SH3BP5L, PPP1R11, GGT7, CRB3, TMEM127, FBXO2, ZNF784, SHKBP1, TNIP2, TPRA1, SLAIN1, LEMD2,
FBXO44, PI4KA, SH3GLB2, SCG5, SCMH1, GLTPD2, ZC3H7B, CD151, SLC12A7, TAF6, ZBTB12, NLGN2, FKBP8, SLC4A2, GPR108, PRR14, HNRNPAB, SREBF2, ZDHHC5, GMIP, BORCS6, MGAT4B, ATP13A2, TSSK5P, MAFK,
EFCAB14, RAB10, VARS1, ZNF575, PGRMC2, SPINT1, EID2, CD40, CLPTM1, PGAP6, HCG4P3, LSM14B, MYO1C, EEIG1, MED29, FBXO41, CNOT12, ZNF664, ZNF598, IL4R, TIGD4, CLSTN3, GNL1, NDST1, CPTP,
MICALL1, GLYR1, OGFR, AP3D1, LEPROT, CTDSP2, CDC42BPB, DND1P1, AP2B1, ANKRD52, CLCN7, DGKQ, GNB2, KIF1C, GIT1, SORBS3, S100A11, CDC50A, SEC61A1, PRRC2B, WBP2, ZNF837, PBX3, HIRIP3, GRIK5,
RNPEPL1, ATN1, PIEZO1, PI4KB, B4GALNT3, NAGA, RELL2, GORASP1, TOM1, CADM4, HNRNPA0, PIGQ, ADD1, GSK3A, ZNF219, ASPHD2, YKT6, MARK4, PPP1R12C, ABCA3, UBE2Z, TICAM1, AMIGO1, PITPNM1, PRR36
